Gene list: Unfolded Protein Response (UPR)
Species: Homo sapiens
Database: Harmonizome dataset Reactome Pathways 2014
Link: http://www.reactome.org/PathwayBrowser/#/R-HSA-381119
Set type: pathway

Genes (79):
DIS3, TPP1, PDIA5, SERP1, EXOSC5, LMNA, EDEM1, EIF2S1, ATF4, CALR, CXCL8, GOSR2, XBP1, EXOSC7, TLN1, ATP6V0D1, TATDN2, KLHDC3, HSPA5, HERPUD1, PDIA6, KHSRP, EXOSC3, YIF1A, EXOSC9,
IGFBP1, NFYB, GSK3A, WIPI1, DCTN1, ZBTB17, DNAJB9, SRPRA, SULT1A3, MYDGF, DCP2, TSPYL2, DDX11, MBTPS1, DNAJC3, EXOSC8, KDELR3, CXXC1, PARN, ASNS, GFPT1, WFS1, CUL7, PPP2R5B, PLA2G4B,
NFYC, CCL2, EXOSC1, NFYA, ADD1, HSP90B1, HYOU1, DDIT3, EXTL3, ERN1, ACADVL, HDGF, MBTPS2, SSR1, EXOSC2, FKBP14, ARFGAP1, EXOSC6, SEC31A, DNAJB11, ATF3, CTDSP2, ATF6, EIF2AK3, EXOSC4,
SYVN1, SHC1, PREB, SRPRB
